fusogenic activity
Caenorhabditis elegans, Gene Ontology annotations

The activity of joining two lipid bilayers to form a single membrane.

Identifier: GO:0140522
Parent terms: is a molecular_function
Child terms with annotated genes: SNAP receptor activity (28)
Aspect: molecular function
Evidence codes: IMP mutant phenotype

Genes annotated directly (1):
- eff-1 (Protein kinase domain-containing protein): enables, IMP PMID:11879640

Further genes annotated to more specific terms (28):
- aex-4 (t-SNARE protein aex-4)
- gos-28 (Golgi SNAP receptor complex member 1)
- memb-1 (Golgi SNAP receptor complex member 2 homolog memb-1)
- memb-2 (Golgi SNAP receptor complex member 2)
- ric-4 (Synaptosomal-associated protein)
- sec-20 (Sec20 C-terminal domain-containing protein)
- sec-22 (Vesicle-trafficking protein SEC22b)
- snap-29 (Soluble NSF attachment protein 29)
- snb-1 (Synaptobrevin-1)
- snb-2 (V-SNARE coiled-coil homology domain-containing protein)
- snb-5 (Synaptobrevin-like protein 5)
- snb-6 (V-SNARE coiled-coil homology domain-containing protein)
- snb-7 (V-SNARE coiled-coil homology domain-containing protein)
- syx-16 (t-SNARE coiled-coil homology domain-containing protein)
- syx-17 (t-SNARE coiled-coil homology domain-containing protein)
- syx-18 (t-SNARE coiled-coil homology domain-containing protein)
- syx-2 (Putative syntaxin-2)
- syx-3 (Putative syntaxin-3)
- syx-4 (Putative syntaxin-4)
- syx-5 (Putative syntaxin-5)
- syx-6 (Putative syntaxin 6)
- syx-7 (t-SNARE coiled-coil homology domain-containing protein)
- unc-64 (Syntaxin-1A homolog)
- use-1 (Vesicle transport protein USE1)
- vamp-7 (V-SNARE coiled-coil homology domain-containing protein)
- vamp-8 (V-SNARE coiled-coil homology domain-containing protein)
- vti-1 (t-SNARE coiled-coil homology domain-containing protein)
- ykt-6 (synaptobrevin family protein)
